Relations of Homo sapiens KBTBD8 in curated interaction databases, through Pathway Commons

KBTBD8 interacts with AGO2 (BioGRID) [PMID 25681748, 29395067]; AGO4 (BioGRID) [PMID 33961781]; ARRB1 (BioGRID) [PMID 26399832]; ARRB2 (BioGRID) [PMID 26399832]; BRD4 (BioGRID) [PMID 30554943]; CD6 (BioGRID) [PMID 33961781]; CUL3 (IntAct/BioGRID) [PMID 21145461, 26399832, 29999490, 30190310, 34878901, 35563538]; FBXL17 (IntAct/BioGRID) [PMID 30190310]; GAN (IntAct/BioGRID) [PMID 28514442, 33961781]; KBTBD7 (IntAct/BioGRID) [PMID 28514442, 30190310, 33961781]; KLHL29 (IntAct/BioGRID) [PMID 28514442, 33961781]; MOG (BioGRID) [PMID 33961781]; NOLC1 (BioGRID) [PMID 26399832, 29999490]; PKN1 (IntAct/BioGRID) [PMID 26399832, 29999490, 30190310]; POLR1A (BioGRID) [PMID 26399832]; RAF1 (BioGRID) [PMID 36244648]; SOCS7 (BioGRID) [PMID 33961781]; TCOF1 (IntAct/BioGRID) [PMID 26399832, 29999490, 30190310]; ZBTB32 (IntAct) [PMID 30190310]; ZNF692 (IntAct/BioGRID) [PMID 28514442, 33961781].